# chemical compound accumulation: increased (CDP-diacylglycerol)

Organism: Saccharomyces cerevisiae S288C
Source: Saccharomyces Genome Database phenotype annotations

Genes whose perturbation gives this phenotype (1):
- PGS1 (CDP-diacylglycerol--glycerol-3-phosphate 3-phosphatidyltransferase): null, classical genetics, increased mitochondrial accumulation of CDP-diacylglycerol PMID:23042293

Parent terms: is a chemical compound accumulation: increased
